Seckel syndrome
Homo sapiens, Enrichr library Rare Diseases AutoRIF Gene Lists

Set type: genes associated with a disease
Resource: https://amp.pharm.mssm.edu/geneshot/

Genes (109):
- ADIPOQ (adiponectin, C1Q and collagen domain containing)
- APC (APC regulator of Wnt signaling pathway)
- ARHGEF1 (Rho guanine nucleotide exchange factor 1)
- ARHGEF12 (Rho guanine nucleotide exchange factor 12)
- ASPM (assembly factor for spindle microtubules)
- ATM (ATM serine/threonine kinase)
- ATR (ATR checkpoint kinase)
- ATRIP (ATR interacting protein)
- AURKA (aurora kinase A)
- BAX (BCL2 associated X, apoptosis regulator)
- BCR (BCR activator of RhoGEF and GTPase)
- BRCA1 (BRCA1 DNA repair associated)
- BRCA2 (BRCA2 DNA repair associated)
- C6 (complement C6)
- CAV1 (caveolin 1)
- CDC25A (cell division cycle 25A)
- CDC25B (cell division cycle 25B)
- CDC45 (cell division cycle 45)
- CDC6 (cell division cycle 6)
- CDK1 (cyclin dependent kinase 1)
- CDK5RAP2 (CDK5 regulatory subunit associated protein 2)
- CDK6 (cyclin dependent kinase 6)
- CDKN2A (cyclin dependent kinase inhibitor 2A)
- CDT1 (chromatin licensing and DNA replication factor 1)
- CENPL (centromere protein L)
- CEP135 (centrosomal protein 135)
- CEP152 (centrosomal protein 152)
- CEP250 (centrosomal protein 250)
- CEP63 (centrosomal protein 63)
- CHEK1 (checkpoint kinase 1)
- CHEK2 (checkpoint kinase 2)
- CIC (capicua transcriptional repressor)
- COIL (coilin)
- CPAP (centrosome assembly and centriole elongation protein)
- CRIPT (CXXC repeat containing interactor of PDZ3 domain)
- DCLRE1C (DNA cross-link repair 1C)
- DNA2 (DNA replication helicase/nuclease 2)
- DNM3 (dynamin 3)
- DNMT1 (DNA methyltransferase 1)
- EPS15 (epidermal growth factor receptor pathway substrate 15)
- FAN1 (FANCD2 and FANCI associated nuclease 1)
- FANCD2 (FA complementation group D2)
- FANCI (FA complementation group I)
- FH (fumarate hydratase)
- FOXL2 (forkhead box L2)
- H2AX (H2A.X variant histone)
- HP (haptoglobin)
- ID2 (inhibitor of DNA binding 2)
- IGF1R (insulin like growth factor 1 receptor)
- IGFBP3 (insulin like growth factor binding protein 3)
- KNL1 (kinetochore scaffold 1)
- KY (kyphoscoliosis peptidase)
- LIG4 (DNA ligase 4)
- MAP4 (microtubule associated protein 4)
- MBP (myelin basic protein)
- MCM2 (minichromosome maintenance complex component 2)
- MCM7 (minichromosome maintenance complex component 7)
- MCPH1 (microcephalin 1)
- MDC1 (mediator of DNA damage checkpoint 1)
- MUS81 (MUS81 structure-specific endonuclease subunit)
- MYC (MYC proto-oncogene, bHLH transcription factor)
- NBN (nibrin)
- NDE1 (nudE neurodevelopment protein 1)
- NIN (ninein)
- NRXN1 (neurexin 1)
- NUCLEOLIN (nucleolin multifunctional protein)
- OFD1 (OFD1 centriole and centriolar satellite protein)
- ORC1 (origin recognition complex subunit 1)
- ORC4 (origin recognition complex subunit 4)
- ORC6 (origin recognition complex subunit 6)
- PCNA (proliferating cell nuclear antigen)
- PCNT (pericentrin)
- PHC1 (polyhomeotic homolog 1)
- PIP (prolactin induced protein)
- PLK4 (polo like kinase 4)
- POLE (DNA polymerase epsilon, catalytic subunit)
- POLH (DNA polymerase eta)
- POLL (DNA polymerase lambda)
- PRKDC (protein kinase, DNA-activated, catalytic subunit)
- RAD50 (RAD50 double strand break repair protein)
- RBBP8 (RB binding protein 8, endonuclease)
- REN (renin)
- RFC2 (replication factor C subunit 2)
- RHO (rhodopsin)
- RHOA (ras homolog family member A)
- RPA1 (replication protein A1)
- RPA2 (replication protein A2)
- RPE (ribulose-5-phosphate-3-epimerase)
- SCD (stearoyl-CoA desaturase)
- SKP1 (S-phase kinase associated protein 1)
- SLX4 (SLX4 structure-specific endonuclease subunit)
- SRI (sorcin)
- STIL (STIL centriolar assembly protein)
- TAT (tyrosine aminotransferase)
- TELO2 (telomere maintenance 2)
- TERT (telomerase reverse transcriptase)
- TP53 (tumor protein p53)
- TP53BP1 (tumor protein p53 binding protein 1)
- TRAIP (TRAF interacting protein)
- TRRAP (transformation/transcription domain associated protein)
- TUBGCP6 (tubulin gamma complex component 6)
- TYR (tyrosinase)
- UBC (ubiquitin C)
- UBD (ubiquitin like modifier D)
- UBE3A (ubiquitin protein ligase E3A)
- USP1 (ubiquitin specific peptidase 1)
- WDR4 (WDR4 tRNA N7-guanosine methyltransferase non-catalytic subunit)
- WDR62 (WD repeat domain 62)
- XRCC4 (X-ray repair cross complementing 4)
